Organism: Homo sapiens
Source: miEAA, NPInter mature

microRNAs (1):
- hsa-miR-589-3p

microRNA set: UBE2L6
